# Invasive Breast Carcinoma

Organism: Rattus norvegicus
Source: Rat Genome Database disease ontology annotations
Evidence codes: ISO sequence orthology

This is a carcinoma that infiltrates the breast parenchyma. The vast majority are adenocarcinomas arising from the terminal ductal lobular unit (TDLU). Often, the invasive adenocarcinoma co-exists with ductal or lobular carcinoma in situ. It is the most common carcinoma affecting women.

Genes annotated directly (2):
- Acod1 (aconitate decarboxylase 1): ISO PMID:37793345
- Brca2 (BRCA2, DNA repair associated): ISO from ClinVar PMID:25741868

Identifier: DOID:9008344
Synonyms: infiltrating breast cancer; infiltrating carcinoma of breast; invasive breast cancer; invasive carcinoma of the breast; invasive mammary carcinoma
Parent terms: is a breast carcinoma
